MHC class II protein complex
Rattus norvegicus, Gene Ontology annotations

A transmembrane protein complex composed of an MHC class II alpha and MHC class II beta chain, and with or without a bound peptide or polysaccharide antigen.

Identifier: GO:0042613
Parent terms: is a MHC protein complex
Aspect: cellular component
Evidence codes: IBA biological aspect of ancestor; IEA electronic annotation; ISO sequence orthology

Genes annotated directly (5):
- RT1-B (RT1 class II, locus B): part of, IEA; IBA
- Cd74 (CD74 molecule): part of, ISO
- B2m (beta-2 microglobulin): part of, IBA
- LOC688090 (similar to RT1 class II histocompatibility antigen, B-1 beta chain precursor (RT1.B-beta(1))): part of, IEA
- RT1-Db2 (RT1 class II, locus Db2): part of, IEA

Genes annotated directly: part of, IEA; IBA; ISO (4):
RT1-Db1, RT1-Bb, RT1-Ha, RT1-Ba

Genes annotated directly: part of, IEA; ISO (5):
- RT1-Da (RT1 class II, locus Da)
- RT1-DMa (RT1 class II, locus DMa)
- RT1-DMb (RT1 class II, locus DMb)
- RT1-DOa (RT1 class II, locus DOa)
- RT1-DOb (RT1 class II, locus DOb)
